Gene list: PMC4102598-ppat.1004274.s014.xlsx-Up- Or Down-regulated Gene IDs-Unnamed 10
Species: Homo sapiens
Database: Enrichr library Rummagene signatures
Study: PMC4102598
Set type: gene sets mined from supplementary tables of open-access papers
Resource: https://rummagene.com/

Labelled up (51):
- ADGRG1 (adhesion G protein-coupled receptor G1)
- ALDH1A1 (aldehyde dehydrogenase 1 family member A1)
- ANXA3 (annexin A3)
- AREG (amphiregulin)
- ARL4C (ARF like GTPase 4C)
- B3GNT5 (UDP-GlcNAc:betaGal beta-1,3-N-acetylglucosaminyltransferase 5)
- CCNE1 (cyclin E1)
- CIRBP (cold inducible RNA binding protein)
- COL1A1 (collagen type I alpha 1 chain)
- CUTC (cutC copper transporter)
- CXXC5 (CXXC finger protein 5)
- EREG (epiregulin)
- FN1 (fibronectin 1)
- FSTL3 (follistatin like 3)
- GFRA1 (GDNF family receptor alpha 1)
- HIF1A (hypoxia inducible factor 1 subunit alpha)
- HNRNPH2 (heterogeneous nuclear ribonucleoprotein H2)
- HOXD9 (homeobox D9)
- IGFBP3 (insulin like growth factor binding protein 3)
- KLF6 (KLF transcription factor 6)
- LMCD1 (LIM and cysteine rich domains 1)
- MARCKS (myristoylated alanine rich protein kinase C substrate)
- MORC4 (MORC family CW-type zinc finger 4)
- MT1X (metallothionein 1X)
- MT2A (metallothionein 2A)
- MYBL2 (MYB proto-oncogene like 2)
- MYL9 (myosin light chain 9)
- NT5C (5', 3'-nucleotidase, cytosolic)
- OXTR (oxytocin receptor)
- PDGFA (platelet derived growth factor subunit A)
- PEG10 (paternally expressed 10)
- PLXNB3 (plexin B3)
- POGLUT2 (protein O-glucosyltransferase 2)
- PRKAG2 (protein kinase AMP-activated non-catalytic subunit gamma 2)
- RHOB (ras homolog family member B)
- RIN1 (Ras and Rab interactor 1)
- RPS17 (ribosomal protein S17)
- SDC1 (syndecan 1)
- SDC2 (syndecan 2)
- SERPINE1 (serpin family E member 1)
- SERPINH1 (serpin family H member 1)
- SGK1 (serum/glucocorticoid regulated kinase 1)
- SIK1 (salt inducible kinase 1)
- SNAI2 (snail family transcriptional repressor 2)
- SPARC (secreted protein acidic and cysteine rich)
- SPP1 (secreted phosphoprotein 1)
- TAGLN (transgelin)
- TCEAL5 (transcription elongation factor A like 5)
- THBS1 (thrombospondin 1)
- ZFP36L1 (ZFP36 like 1 zinc finger CCCH-type)
- ZFYVE21 (zinc finger FYVE-type containing 21)
